TMX2
Homo sapiens, Enrichr library BioPlex 2017

Set type: proteins that physically interact with the named protein or belong to its complex
Resource: http://bioplex.hms.harvard.edu/

Genes (12):
ASIC4, CNGA3, KCNA5, KCNK16, NDUFA7, NDUFV3, PTH1R, SLC39A8, SLC4A8, SRPRB, TLR5, ZNRF4
